Organism: Homo sapiens
Source: CellMarker 2.0
Tissue: Bladder
Condition: normal

Marker genes (7):
- TNFRSF9 (TNF receptor superfamily member 9): experiment (PMID 32497499)
- IL2RA (interleukin 2 receptor subunit alpha): experiment (PMID 32497499)
- CTLA4 (cytotoxic T-lymphocyte associated protein 4): experiment (PMID 32497499)
- FOXP3 (forkhead box P3): experiment (PMID 32497499)
- TIGIT (T cell immunoreceptor with Ig and ITIM domains): experiment (PMID 32497499)
- TNFRSF18 (TNF receptor superfamily member 18): experiment (PMID 32497499)
- TNFRSF4 (TNF receptor superfamily member 4): experiment (PMID 32497499)

Cell type: Regulatory T(Treg) cell, Bladder
Cell Ontology: CL:0000815
Papers: Intratumoral CD4 + T Cells Mediate Anti-tumor Cytotoxicity in Human Bladder Cancer. Cell 2020 (PMID 32497499)
